Organism: Homo sapiens
Source: miEAA, miRTarBase mature

microRNAs (3):
hsa-miR-98-5p, hsa-miR-21-5p, hsa-miR-877-5p

microRNA set: TMEM147
